glycogen storage disease type VII pathway
Rattus norvegicus, Rat Genome Database Pathway Ontology annotations

A type of glycogen storage disease pathway involving muscle phosphofructokinase.

Identifier: PW:0001997
Synonyms: glycogen storage disease pathway, type VII; muscle phosphofructokinase deficiency pathway; phosphofructokinase myopathy pathway
Parent terms: is a glycogen storage disease pathway
Evidence codes: ISO sequence orthology

Genes annotated directly: ISO from SMPDB (16):
- Aldoa (aldolase, fructose-bisphosphate A)
- Aldoart2 (aldolase 1 A, retrogene 2)
- Bpgm (bisphosphoglycerate mutase)
- Eno1 (enolase 1)
- G6pc1 (glucose-6-phosphatase catalytic subunit 1)
- Galm (galactose mutarotase)
- Gapdh (glyceraldehyde-3-phosphate dehydrogenase)
- Gpi (glucose-6-phosphate isomerase)
- Hk2 (hexokinase 2)
- Pank1 (pantothenate kinase 1)
- Pfkm (phosphofructokinase, muscle)
- Pgam1 (phosphoglycerate mutase 1)
- Pgam2 (phosphoglycerate mutase 2)
- Pklr (pyruvate kinase L/R)
- Slc2a2 (solute carrier family 2 member 2)
- Tpi1 (triosephosphate isomerase 1)
